lacrimoauriculodentodigital syndrome 1
Mus musculus, Rat Genome Database disease ontology annotations

A syndrome that has material basis in heterozygous mutation in the tyrosine kinase domain of the FGFR2 gene on chromosome 10q26 and that is characterized by autosomal dominant inheritance of abnormalities affecting the lacrimal and salivary glands and ducts, ears, teeth and fingers and toes.

Identifier: DOID:0050331
Synonyms: Lacrimo-auriculo-dento-digital syndrome 1; LADD1; LADD Syndrome 1
Parent terms: is a autosomal dominant disease; is a LADD syndrome
Evidence codes: IAGP association of genotype and phenotype; ISO sequence orthology

Genes annotated directly (3):
- Fgfr3 (fibroblast growth factor receptor 3): ISO from ClinVar PMID:10
- Fgfr2 (fibroblast growth factor receptor 2): ISO from OMIM; ISO from ClinVar PMID:10067911
- Fgf10 (fibroblast growth factor 10): IAGP from MouseDO; ISO from ClinVar PMID:25741868
